# transmembrane transporter binding

Organism: Caenorhabditis elegans
Source: Gene Ontology annotations
Aspect: molecular function
Evidence codes: IBA biological aspect of ancestor; IPI physical interaction

Binding to a transmembrane transporter, a protein or protein complex that enables the transfer of a substance, usually a specific substance or a group of related substances, from one side of a membrane to the other.

Genes annotated directly (4):
- bkip-1 (BK channel Interacting Protein): enables, IPI with slo-1 PMID:21148004
- F47G9.4 (putative RING finger protein 207 homolog): enables, IBA
- gopc-1 (Golgi-associated PDZ and coiled-coil motif-containing protein): enables, IBA
- unc-43 (Calcium/calmodulin-dependent protein kinase II association-domain domain-containing protein;Calcium/calmodulin-dependent protein kinase type II): enables, IPI with egl-2 PMID:21145946

Identifier: GO:0044325
Parent terms: is a protein binding
